# prostacyclin receptor activity

Organism: Mus musculus
Source: Gene Ontology annotations
Aspect: molecular function
Evidence codes: IBA biological aspect of ancestor; TAS traceable author statement

Combining with prostacyclin (PGI(2)) to initiate a change in cell activity.

Genes annotated directly (2):
- Ppard (peroxisome proliferator activator receptor delta): enables, TAS PMID:10754535
- Ptgir (prostaglandin I receptor (IP)): enables, IBA

Identifier: GO:0016501
Synonyms: PGI(2) receptor activity; prostaglandin I receptor activity
Parent terms: is a prostaglandin receptor activity
